Disease: renal hypomagnesemia 4
Species: Xenopus tropicalis
Database: Alliance of Genome Resources disease annotations
Description: A hypomagnesemia characterized by isolated hypomagnesemia due to renal loss with normal serum calcium levels and urinary calcium excretion that has material basis in homozygous mutation in the EGF gene on chromosome 4q25.
Identifier: DOID:0060882
Synonyms: EGF-RELATED CONDITION; HOMG4; normocalciuric renal hypomagnesemia
Parent terms: is a primary hypomagnesemia; is a renal tubular transport disease
Evidence codes: IEA electronic annotation

Associated genes (1):
- egf (epidermal growth factor): implicated via orthology, IEA based on EGF (Hsa)
